GO term: RNA polymerase II, core complex
Species: Macaca mulatta
Database: Gene Ontology annotations
Description: RNA polymerase II, one of three nuclear DNA-directed RNA polymerases found in all eukaryotes, is a multisubunit complex; typically it produces mRNAs, snoRNAs, and some of the snRNAs. Two large subunits comprise the most conserved portion including the catalytic site and share similarity with other eukaryotic and bacterial multisubunit RNA polymerases. The largest subunit of RNA polymerase II contains an essential carboxyl-terminal domain (CTD) composed of a variable number of heptapeptide repeats (YSPTSPS). The remainder of the complex is composed of smaller subunits (generally ten or more), some of which are also found in RNA polymerases I and III. Although the core is competent to mediate ribonucleic acid synthesis, it requires additional factors to select the appropriate template.
Identifier: GO:0005665
Synonyms: DNA-directed RNA polymerase II, core complex
Parent terms: is a nuclear DNA-directed RNA polymerase complex; part of RNA polymerase II, holoenzyme
Aspect: cellular component
Evidence codes: IBA biological aspect of ancestor; IEA electronic annotation

Genes annotated directly (5):
- POLR2A (RNA polymerase II subunit A): part of, IBA
- MYZAP (myocardial zonula adherens protein): part of, IBA
- POLR2C (RNA polymerase II subunit C): part of, IEA
- TUFT1 (tuftelin 1): part of, IBA
- POLR2L (RNA polymerase II, I and III subunit L): part of, IEA

Genes annotated directly: part of, IEA; IBA (4):
POLR2F, POLR2H, POLR2I, POLR2J

Genes annotated directly: part of, IBA; IEA (4):
- POLR2E (RNA polymerase II, I and III subunit E)
- POLR2B (RNA polymerase II subunit B)
- POLR2D (RNA polymerase II subunit D)
- POLR2G (RNA polymerase II subunit G)
